CTD Gene-Chemical Interactions
Organism: Homo sapiens
Source: Harmonizome
Chemical-gene interactions curated from literature

heparin-sepharose: AHR, NR3C1
Strontium: CASR, GNAQ, SPP1, TRPC4, TRPC6, TRPM6
  An alkaline earth metal atom that has formula Sr. (Chemical Entities of Biological Interest Ontology, CHEBI_33324)
BeKm-1 toxin: KCNH2
Adiponectin: NCF1, NOX1
flutolanil: ESR1, NR1I2, PPARG
  A member of the class of benzamides, obtained by formal condensation of the carboxy group of 2-(trifluoromethyl)benzoic acid with the amino group of 3-(ispropyloxy)aniline. A fungicide used to control a range of pathogens especially Rhizoctonia spp. on rice, turf and other crops. (Chemical Entities of Biological Interest Ontology, CHEBI_81792)
Aluminum Compounds: ACHE, PTH
6-hydroxymelatonin: SULT1A1, SULT1A3
  A member of the class of tryptamines that is melatonin with a hydroxy group substituent at position 6. (Chemical Entities of Biological Interest Ontology, CHEBI_2198)
diisodecyl phthalate: AHR, PPARA, PPARG, RXRB
  A 2-hydroxyisophthalic acid that has formula C28H46O4. (Chemical Entities of Biological Interest Ontology, CHEBI_34709)
fraxetin: BAX, CASP3, CASP9, CAT, CYCS, SOD2
  A hydroxycoumarin that has formula C10H8O5. (Chemical Entities of Biological Interest Ontology, CHEBI_5169)
halazone: CA2, GSTP1
harmalol: CYP1A1
  A harmala alkaloid in which the harman skeleton is hydroxy-substituted at C-7 and has been reduced across the 3,4 bond. (Chemical Entities of Biological Interest Ontology, CHEBI_27943)
Alizarin Red S: ALB
closantel: THRA, THRB
  A racemate comprising equimolar amounts of (R)- and (S)-clostanel. An anthelmintic, it is used (as the dihydrate of the sodium salt) in veterinary medicine for the treatment of fluke and nematode infections. (Chemical Entities of Biological Interest Ontology, CHEBI_77053)
Aniline Mustard: GUSB
androsterone glucuronide: KL
tyrphostin 25: CAV1, CBL, INSR
ammonium metavanadate: AHR, CYP1A1, GSR, IL6, NQO1
dehydrocostus lactone: IL6, TNFSF11
  An organic heterotricyclic compound and guaianolide sesquiterpene lactone that is acrylic acid which is substituted at position 2 by a 4-hydroxy-3,8-bis(methylene)decahydoazulen-5-yl group and in which the hydroxy group and the carboxy group have undergone formal condensation to afford the corresponding gamma-lactone. (Chemical Entities of Biological Interest Ontology, CHEBI_244418)
bupirimate: NR1I2, NR1I3
  A member of the class of aminopyrimidines that is 2-ethylaminopyrimidine carrying methyl, butyl and dimethylaminosulfooxy substituents at posiitons 4, 5 and 6 respectively. (Chemical Entities of Biological Interest Ontology, CHEBI_81952)
xanthone: ACE2, LEP
  The parent compound of the xanthone class consisting of xanthene bearing a single oxo substituent at position 9. (Chemical Entities of Biological Interest Ontology, CHEBI_37647)
propachlor: CYP1A1, CYP1A2
  An anilide that consists of 2-chloroacetanilide bearing an N-isopropyl substituent. (Chemical Entities of Biological Interest Ontology, CHEBI_19503)
CP-470711: HIF1A, SORD, TF, TFRC
titanium nitride: IL1A, IL1B, TNF
Quinolinium Compounds: AHR
HT-2 toxin: CASP3
GSK343: EZH2
CGS 15855A: DRD2, DRD3
pluronic block copolymer p85: ABCB1, ABCG2
sodium bromide: SLC5A5
  An inorganic sodium salt having bromide as the counterion. (Chemical Entities of Biological Interest Ontology, CHEBI_63004)
BAY 60-6583: ADORA2B
